microRNA set: MFAP5 effect on permeability and motility of endothelial cells via cytoskeleton rearrangement
Species: Homo sapiens
Database: miEAA, miRPathDB WikiPathways mature

microRNAs (24):
hsa-miR-4684-3p, hsa-miR-34c-5p, hsa-miR-4666a-3p, hsa-miR-1255b-5p, hsa-miR-1255a, hsa-miR-494-3p, hsa-miR-550a-3p, hsa-miR-216b-5p, hsa-miR-449a, hsa-miR-376a-5p, hsa-miR-4643, hsa-miR-3936, hsa-miR-656-5p, hsa-miR-200b-3p, hsa-miR-9-3p, hsa-miR-4328, hsa-miR-429, hsa-miR-204-5p, hsa-miR-212-3p, hsa-miR-34a-5p, hsa-miR-8084, hsa-miR-200c-3p, hsa-miR-196a-5p, hsa-miR-4691-3p
